RNF122 (Homo sapiens): relations recorded in curated interaction databases

RNF122 interacts with AQP1 (IntAct/BioGRID) [PMID 32296183]; CAMLG (BioGRID) [PMID 20553626]; CDS2 (IntAct/BioGRID) [PMID 32296183]; CTSA (BioGRID) [PMID 32296183]; ELAVL1 (BioGRID) [PMID 19322201]; GPR37L1 (IntAct/BioGRID) [PMID 32296183]; PLLP (IntAct/BioGRID) [PMID 32296183]; RIGI (BioGRID) [PMID 27506794]; UBA1 (IntAct) [PMID 25260751]; UBE2D1 (BioGRID) [PMID 20553626]; UBE2D2 (BioGRID) [PMID 20553626]; UBE2D3 (BioGRID) [PMID 20553626]; UBE2E1 (BioGRID) [PMID 20553626]; UBE2L6 (IntAct/BioGRID) [PMID 19690564]; UBE2N (IntAct/BioGRID) [PMID 20553626, 25260751]; UBE2V1 (IntAct) [PMID 25260751]; YTHDC1 (BioGRID) [PMID 34048709].